increased circulating glucagon level
Mus musculus (genes given as human orthologs), Harmonizome dataset MPO Gene-Phenotype Associations

increase in the blood concentration of the peptide hormone secreted by the alpha cells of the pancreas that normally plays an important role in regulation of blood glucose concentration, ketone metabolism, and several other biochemical and physiological processes (Mammalian Phenotype Ontology, MP_0002712)

Link: http://www.informatics.jax.org/searches/Phat.cgi?id=MP:0002712
Set type: phenotype
Association: gene-phenotype associations from phenotyping studies of knockout mice
Measurement: association by various assays depending on phenotype

Genes (17):
BRD2, CRH, DPP4, FTO, G6PC3, GCGR, KLF15, LEPR, MIR375, NQO1, PROX1, RIMS2, SEC61A1, SLC2A2, SSTR5, THRA, ZBTB20
